# PD228334

Organism: Homo sapiens
Source: Probes & Drugs

Targets (7):
- LMNA (lamin A/C): biochemical pActivity 4.45
- KDM4E (lysine demethylase 4E): biochemical pActivity 4.45
- ALDH1A1 (aldehyde dehydrogenase 1 family member A1): biochemical pActivity 4.45
- RORC (RAR related orphan receptor C): biochemical pActivity 4.7
- HTT (huntingtin): biochemical pActivity 4.6
- RECQL (RecQ like helicase): biochemical pActivity 4.45
- NPSR1 (neuropeptide S receptor 1): biochemical pActivity 5.0
